Set: SUGP2
Species: Homo sapiens
Database: Harmonizome dataset Pathway Commons Protein-Protein Interactions
Description: SURP and G patch domain containing 2. This gene encodes a member of the arginine/serine-rich family of splicing factors. The encoded protein functions in mRNA processing. Alternatively spliced transcript variants have been described. [provided by RefSeq, Feb 2009] (NCBI Entrez Gene Database, 10147)
Link: http://www.ncbi.nlm.nih.gov/gene/10147
Set type: interacting protein
Association: protein-protein associations from low-throughput or high-throughput protein-protein interaction data
Measurement: association by data aggregation

Genes (284):
ACACA, ACACB, ACTB, ADGRV1, AIMP2, ALB, ANXA2, APC, ARHGEF17, ARHGEF2, ATR, ATXN1, ATXN1L, ATXN2L, AXIN1, BACH1, BAG2, BANF1, BBS9, BMI1, C1QBP, CAD, CALM1, CAMSAP2, CAMSAP3,
CAPZA1, CAPZB, CCDC77, CCNT1, CCT2, CCT3, CCT4, CCT5, CCT6A, CCT7, CCT8, CDC14A, CDC42, CDC42EP1, CDCA4, CDK17, CELF1, CELF2, CLASP2, CROCC, CSNK1A1, CSNK1D, CSNK1E, CTNNA1, CTNNB1,
DAZAP1, DCD, DDX17, DDX21, DDX3X, DDX6, DHX9, DIAPH3, DSG1, DSP, DYNLL2, ECH1, EEF1A1, EEF1A2, EEF1B2, EIF4G2, ELAVL1, ENKD1, ERI2, FAM110B, FLII, FRG1, FYTTD1, GIPC1, GRIA4,
GRPEL1, GSK3B, H1-4, HCFC1, HCFC2, HERC1, HIPK4, HIRA, HLTF, HMMR, HNRNPA1, HNRNPA2B1, HNRNPF, HNRNPH1, HNRNPK, HNRNPL, HNRNPU, HNRNPUL1, HSD17B4, HSP90AA1, HSPA1B, HSPA5, HSPA8, HSPA9, HSPB1,
HSPD1, IQCB1, IQGAP1, IQGAP3, IRS4, JUN, JUP, KLHL40, KPNB1, KRT1, KRT10, KRT14, KRT16, KRT2, KRT31, KRT32, KRT33B, KRT5, KRT6A, KRT6B, KRT78, KRT81, KRT85, KRT9, LAGE3,
LARS1, LRRFIP2, LSM12, LZTR1, MAGOH, MAP2, MAP7, MATR3, MCCC1, MCCC2, MCM5, MKI67, MOV10, MRPL12, MRPS27, MSH6, MTREX, MYBBP1A, MYH2, MYL6, NARF, NDUFAF2, NME2, NOL8, NONO,
NR4A2, NUFIP2, OGT, OTUD4, PABPC1, PC, PCCA, PCCB, PCM1, PCMT1, PCMTD2, PDCD7, PHF5A, PIMREG, PLEC, PPIH, PPP2CA, PPP2CB, PPP2R1A, PPP2R1B, PPP2R2B, PPP4C, PRDX1, PRDX3, PRDX4,
PRPF3, PRPF40A, PRSS1, PSD4, PTBP1, PTBP2, PTBP3, PTK2B, PUF60, PUM1, R3HCC1, RALY, RAN, RB1CC1, RBM14, RBM25, RBM4, RBM7, RBMS1, RBMXL1, RECQL4, RNF2, RNPC3, RPL11, RPL12,
RPL14, RPL17, RPL19, RPL21, RPL23, RPL24, RPL30, RPL4, RPL6, RPL7A, RPLP0, RPLP1, RPLP2, RPS11, RPS14, RPS23, RPS27, RPS27L, RPS4X, RPS6, RPS8, RRP36, S100A7, S100A8, S100A9,
SACK1D, SACK1H, SACS, SCN3A, SERBP1, SERTAD4, SETX, SF3A1, SF3B1, SF3B2, SGO2, SIK2, SIRT7, SKA1, SKA2, SKA3, SLC25A3, SMC4, SNRNP48, SOX2, SRRM1, STIP1, SUPT16H, TAF15, TARDBP,
TCF20, TCP1, TENT4A, TEX15, TIMM10, TIMM10B, TMEM126B, TMEM33, TMPO, TMTC2, TRIM21, TRIM28, TRIM33, TUBA1B, TUBB, TUBB4B, TUFM, UBA52, UBC, UNC45A, UPF1, VIM, VIPAS39, VPS33B, XIRP1,
XPC, XRCC5, XRCC6, YBX1, YWHAE, YWHAH, ZC3HAV1, ZCCHC8, ZMAT5
